microRNA set: SMG7
Species: Homo sapiens
Database: miEAA, NPInter mature

microRNAs (76):
hsa-miR-495-3p, hsa-miR-497-3p, hsa-miR-4278, hsa-miR-412-3p, hsa-miR-7-2-3p, hsa-miR-4275, hsa-miR-367-3p, hsa-miR-4306, hsa-miR-29a-3p, hsa-miR-320c, hsa-miR-424-3p, hsa-miR-646, hsa-miR-3134, hsa-miR-517c-3p, hsa-miR-502-3p, hsa-miR-517-5p, hsa-miR-513c-5p, hsa-miR-600, hsa-miR-3065-3p, hsa-miR-3179, hsa-miR-4274, hsa-miR-3175, hsa-miR-140-3p, hsa-miR-320b, hsa-miR-202-3p,
hsa-miR-223-3p, hsa-miR-3150a-3p, hsa-miR-3123, hsa-miR-296-3p, hsa-miR-3183, hsa-miR-1470, hsa-miR-1912-3p, hsa-miR-320d, hsa-miR-92b-3p, hsa-miR-103a-2-5p, hsa-miR-1290, hsa-miR-4429, hsa-miR-596, hsa-miR-155-3p, hsa-miR-584-5p, hsa-miR-548x-3p, hsa-miR-93-3p, hsa-miR-3182, hsa-miR-3127-5p, hsa-miR-512-3p, hsa-miR-4326, hsa-miR-431-3p, hsa-miR-548d-3p, hsa-miR-185-3p, hsa-miR-320a-3p,
hsa-miR-197-3p, hsa-miR-762, hsa-miR-544a, hsa-miR-1323, hsa-miR-877-3p, hsa-miR-514a-3p, hsa-miR-1228-3p, hsa-miR-1276, hsa-miR-299-3p, hsa-miR-1237-3p, hsa-miR-603, hsa-miR-342-3p, hsa-miR-1205, hsa-miR-4291, hsa-miR-106b-3p, hsa-miR-1279, hsa-miR-21-3p, hsa-miR-3202, hsa-miR-548o-3p, hsa-miR-4644, hsa-miR-3130-3p, hsa-miR-3145-3p, hsa-miR-576-3p, hsa-miR-4302, hsa-miR-1246,
hsa-miR-570-3p
